# GABAergic local interneuron of larval antennal lobe

Organism: Drosophila melanogaster
Source: Alliance of Genome Resources curated wild-type expression

GABAergic local interneuron that connects glomeruli within the larval antennal lobe. Most local interneurons of the larval antennal lobe are GABAergic (Python and Stocker, 2002).

Genes expressed here (2):
- Sxl (Sex lethal): (early third instar larval stage, in situ reporter) PMID:21800296; (second instar larval stage, in situ reporter) PMID:21800296; 2 more
- lilli (lilliputian): (third instar larval stage, in situ reporter) PMID:21800296

Identifier: FBbt:00007417
Synonyms: GABAergic larval LN
Parent terms: is a larval antennal lobe local neuron; is a larval GABAergic neuron
